microRNA set: chylomicron remodeling (GO:0034371)
Species: Homo sapiens
Database: miEAA, GO Annotations indirect mature

microRNAs (10):
- hsa-miR-544a
- hsa-miR-3130-3p
- hsa-miR-29a-3p
- hsa-miR-767-5p
- hsa-miR-148b-3p
- hsa-miR-4793-3p
- hsa-miR-138-5p
- hsa-miR-155-5p
- hsa-miR-6738-3p
- hsa-let-7b-5p
